METTL3
Homo sapiens, Harmonizome dataset Pathway Commons Protein-Protein Interactions

methyltransferase like 3. This gene encodes the 70 kDa subunit of MT-A which is part of N6-adenosine-methyltransferase. This enzyme is involved in the posttranscriptional methylation of internal adenosine residues in eukaryotic mRNAs, forming N6-methyladenosine. [provided by RefSeq, Jul 2008] (NCBI Entrez Gene Database, 56339)

Link: http://www.ncbi.nlm.nih.gov/gene/56339
Set type: interacting protein
Association: protein-protein associations from low-throughput or high-throughput protein-protein interaction data
Measurement: association by data aggregation

Genes (21):
- POLR2C (RNA polymerase II subunit C)
- POLR2H (RNA polymerase II, I and III subunit H)
- NCBP1 (nuclear cap binding protein subunit 1)
- GTF2F2 (general transcription factor IIF subunit 2)
- POLR2I (RNA polymerase II subunit I)
- POLR2A (RNA polymerase II subunit A)
- NCBP2 (nuclear cap binding protein subunit 2)
- POLR2E (RNA polymerase II, I and III subunit E)
- HNF4A (hepatocyte nuclear factor 4 alpha)
- POLR2G (RNA polymerase II subunit G)
- POLR2D (RNA polymerase II subunit D)
- POLR2J (RNA polymerase II subunit J)
- UBD (ubiquitin like modifier D)
- UBC (ubiquitin C)
- WTAP (WT1 associated protein)
- POLR2K (RNA polymerase II, I and III subunit K)
- POLR2B (RNA polymerase II subunit B)
- POLR2L (RNA polymerase II, I and III subunit L)
- GTF2F1 (general transcription factor IIF subunit 1)
- POLR2F (RNA polymerase II, I and III subunit F)
- METTL14 (methyltransferase 14, N6-adenosine-methyltransferase non-catalytic subunit)
